Compound: GABAA receptor agent 1
Species: Homo sapiens
Database: Probes & Drugs

Targets (14):
- ALDH1A1 (aldehyde dehydrogenase 1 family member A1): biochemical pActivity 4.7
- AMPC: biochemical pActivity 4.0
- FFP: biochemical pActivity 6.45
- HPGD (15-hydroxyprostaglandin dehydrogenase): biochemical pActivity 4.5
- HTT (huntingtin): biochemical pActivity 4.55
- KMT2A (lysine methyltransferase 2A): biochemical pActivity 4.85
- LMNA (lamin A/C): biochemical pActivity 4.65
- MAPT (microtubule associated protein tau): biochemical pActivity 4.4
- MEN1 (menin 1): biochemical pActivity 4.85
- NPBWR1 (neuropeptides B and W receptor 1): biochemical pActivity 5.57
- NPC1 (NPC intracellular cholesterol transporter 1): biochemical pActivity 5.7
- RAB9A (RAB9A, member RAS oncogene family): biochemical pActivity 5.8
- RORC (RAR related orphan receptor C): biochemical pActivity 4.45
- SMN1 (survival of motor neuron 1, telomeric): biochemical pActivity 5.5
